Organism: Homo sapiens
Source: DisGeNET, all sources
Class: Disease or Syndrome

Score 0.1 to 0.3 (10):
PTAFR, CSF3, IL1B, IL6, CXCL8, IL17A, MVK, RAC2, SLC35C1, OTULIN

Score below 0.1, mostly text-mined (140):
CRP IL1A TNF CXCR2 IL10 MMP9 CSF2 ELANE CXCL1 IFNG IL5 IL25 IL33 ABCA1 ABL1 ALB CEL GPT GSTM1 IL4 IL13 ITGB2 JAK2 NFE2L2 PTGDR
CXCL5 TAC1 TEK TGFB1 TLR2 TLR4 CXCR4 SLC27A5 BRD4 CD274 FEV MYDGF PARP9 IL17F NLRP3 ADA AHR APC BIRC3 APOA1 FAS AR BCHE CALCA CD47
CEACAM5 CEBPB CLCA1 CCR1 COL1A1 MAP3K8 COX8A CSF3R EGFR ELK3 EPHB1 ESR1 GABPA NR3C1 CXCL2 GSTM2 GZMB HIF1A IL1R1 IL1RN IL4R IL7 IL15 CXCL10 ITGAM
LGALS3 LTA4H MCAM MIF MMP8 MPO MUC5AC MYD88 PDE4A SLC26A4 PON2 PPARG CTSA PREP MAPK3 MAP2K3 PLAAT4 RNASE3 SARS1 SCNN1B CCL4 CCL5 CCL11 CXCL12 SELE
SFTPD SLC6A2 SPP1 TACR1 TCN1 TG TLR3 TNFRSF1A TP53 TYROBP PPM1D BECN1 CCL4L2 TRAF3IP2 CYSLTR1 CCL27 PADI4 SMUG1 RIGI SETBP1 SIGLEC9 TBX21 BPIFA1 IL23A TLR9
SARS2 LTB4R2 CD177 ROBO3 CRTC3 MAP3K19 WDR26 CABS1 CRTC2 COPD CLEC9A PGP FFAR4 CCL4L1 MUC5B

Disease: Neutrophilia (disorder)
UMLS: C3665444
